subiculum
Mus musculus, Alliance of Genome Resources curated wild-type expression

Identifier: EMAPA:35832
Parent terms: part of hippocampal formation
Aspect: anatomical structure

Genes expressed here (78):
- Abca8a (ATP-binding cassette, sub-family A member 8a): (TS28, RNA in situ) PMID:21862448
- Adam11 (a disintegrin and metallopeptidase domain 11): (TS28, RNA in situ) PMID:12088751
- Adcy1 (adenylate cyclase 1): (TS28, RNA in situ) PMID:15844169
- Adcy8 (adenylate cyclase 8): (TS28, RNA in situ) PMID:15844169
- Adgrl1 (adhesion G protein-coupled receptor L1): (TS27, RNA in situ) PMID:38713721; (TS28, RNA in situ) PMID:38713721; 1 more
- Adgrl2 (adhesion G protein-coupled receptor L2): (TS28, RNA in situ) PMID:38713721; (TS27, RNA in situ) PMID:38713721
- Adgrl3 (adhesion G protein-coupled receptor L3): (TS28, RNA in situ) PMID:38713721; (TS27, RNA in situ) PMID:38713721
- Ahi1 (Abelson helper integration site 1): (TS28, immunohistochemistry) PMID:18785627
- Arnt (aryl hydrocarbon receptor nuclear translocator): (TS27, RNA in situ) PMID:12502753
- Arnt2 (aryl hydrocarbon receptor nuclear translocator 2): (TS27, RNA in situ) PMID:12502753
- Atp10a (ATPase, class V, type 10A): (TS28, RNA in situ) PMID:11015572
- Atp9b (ATPase, class II, type 9B): (TS28, RNA in situ) PMID:11015572
- Brpf1 (bromodomain and PHD finger containing, 1): (TS28, knock-in reporter) PMID:24646517
- Bsg (basigin): (TS28, RNA in situ) PMID:9572580
- Cadps2 (Ca2+-dependent activator protein for secretion 2): (TS28, immunohistochemistry) PMID:16506193
- Cbln2 (cerebellin 2 precursor protein): (TS28, RNA in situ) PMID:16930405
- Cdh6 (cadherin 6): (TS27, RNA in situ) PMID:22102170
- Cdk14 (cyclin dependent kinase 14): (TS28, RNA in situ) PMID:9547506
- Cntn5 (contactin 5): (TS28, RNA in situ) PMID:28346043; (TS28, immunohistochemistry) PMID:28346043
- Cntn6 (contactin 6): (TS28, RNA in situ) PMID:28018171; (TS28, RNA in situ) PMID:10717476; 1 more
- Cul5 (cullin 5): (TS27, knock-in reporter) PMID:30269386; (TS28, knock-in reporter) PMID:30269386
- Cyp26b1 (cytochrome P450, family 26, subfamily b, polypeptide 1): (TS28, RNA in situ) PMID:11744378
- Dmrt2 (doublesex and mab-3 related transcription factor 2): (TS28, RNA in situ) PMID:41630050
- Elmo1 (engulfment and cell motility 1): (TS28, RNA in situ) PMID:31521773
- Elmo2 (engulfment and cell motility 2): (TS28, RNA in situ) PMID:31521773
- Epha4 (Eph receptor A4): (TS27, immunohistochemistry) PMID:14516691; (TS28, immunohistochemistry) PMID:14516691
- Epha5 (Eph receptor A5): (TS28, RNA in situ) PMID:9221918
- Fam3c (FAM3 metabolism regulating signaling molecule C): (TS28, immunohistochemistry) PMID:27256505
- Fosl2 (fos-like antigen 2): (TS28, RNA in situ) PMID:7700631
- Foxp1 (forkhead box P1): (TS28, immunohistochemistry) PMID:12687690; (TS28, RNA in situ) PMID:12687690
- Fras1 (Fraser extracellular matrix complex subunit 1): (TS28, RNA in situ) PMID:32333816
- Gpr26 (G protein-coupled receptor 26): (TS28, RNA in situ) PMID:17363172
- Grn (granulin): (TS28, knock-in reporter) PMID:20737593; (TS28, immunohistochemistry) PMID:20737593
- Ikzf2 (IKAROS family zinc finger 2): (TS27, immunohistochemistry) PMID:31712124
- Kit (Kit proto-oncogene receptor tyrosine kinase): (TS28, RNA in situ) PMID:1811937
- Lingo1 (leucine rich repeat and Ig domain containing 1): (TS27, immunohistochemistry) PMID:18186492; (TS28, immunohistochemistry) PMID:18186492
- Lix1 (limb and CNS expressed 1): (TS28, RNA in situ) PMID:12638132
- Lsamp (limbic system-associated membrane protein): (TS28, RNA in situ) PMID:9221918
- Mapk4 (mitogen-activated protein kinase 4): (TS28, RNA in situ) PMID:20956558
- Med1 (mediator complex subunit 1): (TS28, RNA in situ) PMID:12270043
- Mef2a (myocyte enhancer factor 2A): (TS28, immunohistochemistry) PMID:9013788
- Mirlet7d (microRNA let7d): (TS27, RNA in situ) PMID:31653921
- Npas2 (neuronal PAS domain protein 2): (TS28, RNA in situ) PMID:9012850
- Npy1r (neuropeptide Y receptor Y1): (TS28, RNA in situ) PMID:9722158
- Ostf1 (osteoclast stimulating factor 1): (TS28, knock-in reporter) PMID:28936620
- Otud6b (OTU domain containing 6B): (TS28, knock-in reporter) PMID:28343629
- Pip4k2a (phosphatidylinositol-5-phosphate 4-kinase, type II, alpha): (TS28, RNA in situ) PMID:15018809
- Pip4k2b (phosphatidylinositol-5-phosphate 4-kinase, type II, beta): (TS28, RNA in situ) PMID:15018809
- Pip4k2c (phosphatidylinositol-5-phosphate 4-kinase, type II, gamma): (TS28, RNA in situ) PMID:15018809
- Pip5k1b (phosphatidylinositol-4-phosphate 5-kinase, type 1 beta): (TS28, RNA in situ) PMID:15018809
- Pip5k1c (phosphatidylinositol-4-phosphate 5-kinase, type 1 gamma): (TS28, RNA in situ) PMID:15018809
- Plxna1 (plexin A1): (TS27, RNA in situ) PMID:11241833
- Plxna2 (plexin A2): (TS27, RNA in situ) PMID:11241833
- Plxna3 (plexin A3): (TS27, RNA in situ) PMID:11241833
- Podxl (podocalyxin-like): (TS27, RNA in situ) PMID:15661640; (TS28, RNA in situ) PMID:15661640
- Ppp2r5b (protein phosphatase 2, regulatory subunit B', beta): (TS28, RNA in situ) PMID:15095873
- Ppt1 (palmitoyl-protein thioesterase 1): (TS28, immunohistochemistry) PMID:10611498
- Prkcb (protein kinase C, beta): (TS28, immunohistochemistry) PMID:16414032
- Prmt8 (protein arginine N-methyltransferase 8): (TS28, RNA in situ) PMID:17512914
- Ptpru (protein tyrosine phosphatase receptor type U): (TS28, RNA in situ) PMID:9510027
- Rack1 (receptor for activated C kinase 1): (TS28, immunohistochemistry) PMID:16414032
- Ric8a (RIC8 guanine nucleotide exchange factor A): (TS28, knock-in reporter) PMID:12971991
- Rorb (RAR-related orphan receptor beta): (TS28, RNA in situ) PMID:14966198
- Sebox (SEBOX homeobox): (TS28, RNA in situ) PMID:10922053
- Slc17a5 (solute carrier family 17 (anion/sugar transporter), member 5): (TS28, immunohistochemistry) PMID:16023578
- Sorcs3 (sortilin-related VPS10 domain containing receptor 3): (TS28, RNA in situ) PMID:24715575
- St8sia2 (ST8 alpha-N-acetyl-neuraminide alpha-2,8-sialyltransferase 2): (TS28, RNA in situ) PMID:9231707; (TS27, northern) PMID:9231707; 1 more
- St8sia4 (ST8 alpha-N-acetyl-neuraminide alpha-2,8-sialyltransferase 4): (TS27, northern) PMID:9231707
- Syp (synaptophysin): (TS27, immunohistochemistry) PMID:22822464
- Tbr1 (T-box brain transcription factor 1): (TS28, RNA in situ) PMID:7619531
- Tenm1 (teneurin transmembrane protein 1): (TS28, RNA in situ) PMID:38713721
- Tenm2 (teneurin transmembrane protein 2): (TS28, RNA in situ) PMID:38713721; (TS27, RNA in situ) PMID:38713721
- Tenm3 (teneurin transmembrane protein 3): (TS28, RNA in situ) PMID:38713721; (TS27, RNA in situ) PMID:38713721
- Tenm4 (teneurin transmembrane protein 4): (TS28, RNA in situ) PMID:38713721; (TS27, RNA in situ) PMID:38713721
- Tnk2 (tyrosine kinase, non-receptor, 2): (TS27, RNA in situ) PMID:16750431; (TS28, RNA in situ) PMID:16750431
- Trio (triple functional domain (PTPRF interacting)): (TS27, RNA in situ) PMID:30177526
- Tub (TUB bipartite transcription factor): (TS28, RNA in situ) PMID:9700199
- Wfs1 (wolframin ER transmembrane glycoprotein): (TS28, RNA in situ) PMID:24694561; (TS27, RNA in situ) PMID:24694561
